Organism: Homo sapiens
Source: Gene Ontology annotations
Aspect: molecular function
Evidence codes: IDA direct assay; IEA electronic annotation

Genes annotated directly (3):
- CDK11A (cyclin dependent kinase 11A): enables, IDA PMID:36104565; IEA
- CDK7 (cyclin dependent kinase 7): enables, IDA (has input POLR2A; part of transcription initiation at RNA polymerase II promoter) PMID:26257281
- CDK11B (cyclin dependent kinase 11B): enables, IDA PMID:36104565; IEA

GO term: RNA polymerase II CTD heptapeptide repeat S5 kinase activity
Catalysis of the reaction: ATP + RNA polymerase II large subunit CTD heptapeptide repeat (consensus YSPTSPS) = ADP + H+ + RNA polymerase II large subunit phosphoserine (position 5).
Identifier: GO:0140836
Synonyms: RNA polymerase II C-terminal domain S5 kinase activity
Parent terms: is a RNA polymerase II CTD heptapeptide repeat kinase activity
